# mitochondrial cytochrome c oxidase assembly (GO:0033617)

Organism: Homo sapiens
Source: miEAA, GO Annotations indirect mature

microRNAs (385):
hsa-let-7a-5p, hsa-let-7e-5p, hsa-miR-106a-3p, hsa-miR-106a-5p, hsa-miR-106b-5p, hsa-miR-1207-3p, hsa-miR-1229-3p, hsa-miR-1231, hsa-miR-1234-3p, hsa-miR-1245a, hsa-miR-125b-1-3p, hsa-miR-1262, hsa-miR-1266-3p, hsa-miR-1267, hsa-miR-1273h-5p, hsa-miR-128-3p, hsa-miR-1281, hsa-miR-1283, hsa-miR-1284, hsa-miR-1285-3p, hsa-miR-1288-5p, hsa-miR-1291, hsa-miR-1295b-3p, hsa-miR-1304-3p, hsa-miR-1304-5p,
hsa-miR-1305, hsa-miR-1307-3p, hsa-miR-130a-3p, hsa-miR-130b-3p, hsa-miR-1321, hsa-miR-137-3p, hsa-miR-143-5p, hsa-miR-1468-5p, hsa-miR-148b-5p, hsa-miR-149-3p, hsa-miR-150-5p, hsa-miR-17-5p, hsa-miR-182-3p, hsa-miR-1827, hsa-miR-183-3p, hsa-miR-186-3p, hsa-miR-186-5p, hsa-miR-187-5p, hsa-miR-18a-3p, hsa-miR-1910-3p, hsa-miR-1910-5p, hsa-miR-193b-3p, hsa-miR-196a-5p, hsa-miR-203a-3p, hsa-miR-203a-5p,
hsa-miR-2052, hsa-miR-20a-5p, hsa-miR-20b-5p, hsa-miR-21-5p, hsa-miR-2115-5p, hsa-miR-2117, hsa-miR-216a-3p, hsa-miR-218-5p, hsa-miR-2276-5p, hsa-miR-23b-3p, hsa-miR-24-3p, hsa-miR-2467-3p, hsa-miR-25-3p, hsa-miR-25-5p, hsa-miR-26b-5p, hsa-miR-27b-5p, hsa-miR-299-3p, hsa-miR-301a-3p, hsa-miR-301b-3p, hsa-miR-302a-3p, hsa-miR-302b-3p, hsa-miR-302c-3p, hsa-miR-302d-3p, hsa-miR-302e, hsa-miR-30a-3p,
hsa-miR-30b-3p, hsa-miR-30c-1-3p, hsa-miR-30c-2-3p, hsa-miR-30d-3p, hsa-miR-30e-3p, hsa-miR-3115, hsa-miR-3117-5p, hsa-miR-3121-5p, hsa-miR-3122, hsa-miR-3125, hsa-miR-3135a, hsa-miR-3144-3p, hsa-miR-3147, hsa-miR-3153, hsa-miR-3168, hsa-miR-3176, hsa-miR-3186-5p, hsa-miR-3187-5p, hsa-miR-3190-5p, hsa-miR-3192-5p, hsa-miR-32-5p, hsa-miR-331-3p, hsa-miR-335-3p, hsa-miR-33a-3p, hsa-miR-34a-5p,
hsa-miR-34b-3p, hsa-miR-34c-5p, hsa-miR-3609, hsa-miR-3612, hsa-miR-3613-3p, hsa-miR-3614-5p, hsa-miR-3615, hsa-miR-3622a-3p, hsa-miR-3622b-3p, hsa-miR-363-3p, hsa-miR-3664-5p, hsa-miR-3666, hsa-miR-367-3p, hsa-miR-3672, hsa-miR-3674, hsa-miR-3681-3p, hsa-miR-3689a-3p, hsa-miR-3689b-3p, hsa-miR-3689c, hsa-miR-3689d, hsa-miR-3692-3p, hsa-miR-371a-5p, hsa-miR-371b-5p, hsa-miR-372-3p, hsa-miR-372-5p,
hsa-miR-373-3p, hsa-miR-373-5p, hsa-miR-375-3p, hsa-miR-377-5p, hsa-miR-380-5p, hsa-miR-382-3p, hsa-miR-383-3p, hsa-miR-384, hsa-miR-3913-5p, hsa-miR-3914, hsa-miR-3916, hsa-miR-3922-3p, hsa-miR-3926, hsa-miR-3978, hsa-miR-4251, hsa-miR-4257, hsa-miR-4270, hsa-miR-4273, hsa-miR-4284, hsa-miR-4288, hsa-miR-4295, hsa-miR-4307, hsa-miR-4423-5p, hsa-miR-4425, hsa-miR-4433a-3p,
hsa-miR-4436b-5p, hsa-miR-4441, hsa-miR-4464, hsa-miR-4485-5p, hsa-miR-4491, hsa-miR-449a, hsa-miR-449b-5p, hsa-miR-450a-1-3p, hsa-miR-450b-3p, hsa-miR-450b-5p, hsa-miR-4522, hsa-miR-4524a-3p, hsa-miR-4524b-3p, hsa-miR-4537, hsa-miR-454-3p, hsa-miR-455-3p, hsa-miR-4633-5p, hsa-miR-4634, hsa-miR-4636, hsa-miR-4638-5p, hsa-miR-4641, hsa-miR-4655-5p, hsa-miR-4657, hsa-miR-4668-5p, hsa-miR-4688,
hsa-miR-4691-5p, hsa-miR-4693-3p, hsa-miR-4695-3p, hsa-miR-4701-3p, hsa-miR-4704-5p, hsa-miR-4710, hsa-miR-4716-5p, hsa-miR-4722-5p, hsa-miR-4728-5p, hsa-miR-4731-5p, hsa-miR-4732-5p, hsa-miR-4739, hsa-miR-4747-5p, hsa-miR-4748, hsa-miR-4756-5p, hsa-miR-4757-5p, hsa-miR-4761-5p, hsa-miR-4763-5p, hsa-miR-4766-5p, hsa-miR-4772-3p, hsa-miR-4781-3p, hsa-miR-4796-3p, hsa-miR-495-3p, hsa-miR-496, hsa-miR-498-5p,
hsa-miR-5003-5p, hsa-miR-5008-5p, hsa-miR-500b-3p, hsa-miR-505-3p, hsa-miR-508-5p, hsa-miR-5087, hsa-miR-5089-5p, hsa-miR-5093, hsa-miR-512-3p, hsa-miR-513c-5p, hsa-miR-514a-3p, hsa-miR-514b-3p, hsa-miR-514b-5p, hsa-miR-515-5p, hsa-miR-5189-5p, hsa-miR-5193, hsa-miR-5196-5p, hsa-miR-519d-3p, hsa-miR-519e-5p, hsa-miR-520a-3p, hsa-miR-520b-3p, hsa-miR-520c-3p, hsa-miR-520d-3p, hsa-miR-520e-3p, hsa-miR-520g-3p,
hsa-miR-520h, hsa-miR-526b-3p, hsa-miR-539-5p, hsa-miR-541-3p, hsa-miR-542-3p, hsa-miR-544b, hsa-miR-548ae-3p, hsa-miR-548ah-3p, hsa-miR-548ah-5p, hsa-miR-548aj-3p, hsa-miR-548am-3p, hsa-miR-548aq-3p, hsa-miR-548au-3p, hsa-miR-548aw, hsa-miR-548j-3p, hsa-miR-548s, hsa-miR-548x-3p, hsa-miR-5582-3p, hsa-miR-5584-3p, hsa-miR-5586-3p, hsa-miR-5588-3p, hsa-miR-5589-3p, hsa-miR-5589-5p, hsa-miR-561-3p, hsa-miR-563,
hsa-miR-567, hsa-miR-5680, hsa-miR-5681a, hsa-miR-5688, hsa-miR-5693, hsa-miR-5698, hsa-miR-580-3p, hsa-miR-589-3p, hsa-miR-590-5p, hsa-miR-602, hsa-miR-607, hsa-miR-6077, hsa-miR-6086, hsa-miR-6089, hsa-miR-612, hsa-miR-6134, hsa-miR-615-3p, hsa-miR-616-5p, hsa-miR-619-5p, hsa-miR-632, hsa-miR-640, hsa-miR-642a-3p, hsa-miR-642b-3p, hsa-miR-645, hsa-miR-6499-3p,
hsa-miR-650, hsa-miR-6500-3p, hsa-miR-6501-5p, hsa-miR-6506-5p, hsa-miR-6507-5p, hsa-miR-6508-5p, hsa-miR-6509-3p, hsa-miR-651-3p, hsa-miR-6510-3p, hsa-miR-6511a-5p, hsa-miR-6511b-5p, hsa-miR-6512-3p, hsa-miR-6513-3p, hsa-miR-6513-5p, hsa-miR-6516-5p, hsa-miR-652-3p, hsa-miR-654-5p, hsa-miR-655-5p, hsa-miR-658, hsa-miR-660-3p, hsa-miR-661, hsa-miR-671-3p, hsa-miR-6720-5p, hsa-miR-6721-5p, hsa-miR-6728-5p,
hsa-miR-6729-3p, hsa-miR-6731-5p, hsa-miR-6733-5p, hsa-miR-6736-5p, hsa-miR-6739-5p, hsa-miR-6741-3p, hsa-miR-6742-3p, hsa-miR-6744-3p, hsa-miR-6747-3p, hsa-miR-6749-3p, hsa-miR-6753-5p, hsa-miR-6754-5p, hsa-miR-6755-3p, hsa-miR-6765-3p, hsa-miR-6765-5p, hsa-miR-6775-3p, hsa-miR-6776-5p, hsa-miR-6778-3p, hsa-miR-6779-5p, hsa-miR-6780a-5p, hsa-miR-6782-3p, hsa-miR-6783-5p, hsa-miR-6785-5p, hsa-miR-6788-5p, hsa-miR-6792-3p,
hsa-miR-6799-5p, hsa-miR-6800-3p, hsa-miR-6800-5p, hsa-miR-6802-3p, hsa-miR-6807-5p, hsa-miR-6808-5p, hsa-miR-6811-5p, hsa-miR-6817-3p, hsa-miR-6823-5p, hsa-miR-6832-5p, hsa-miR-6849-3p, hsa-miR-6851-5p, hsa-miR-6859-5p, hsa-miR-6860, hsa-miR-6864-3p, hsa-miR-6871-5p, hsa-miR-6874-3p, hsa-miR-6878-3p, hsa-miR-6878-5p, hsa-miR-6880-5p, hsa-miR-6883-5p, hsa-miR-6890-3p, hsa-miR-6893-5p, hsa-miR-6894-3p, hsa-miR-7106-5p,
hsa-miR-7107-5p, hsa-miR-7110-3p, hsa-miR-7113-5p, hsa-miR-7150, hsa-miR-7156-5p, hsa-miR-7162-3p, hsa-miR-744-3p, hsa-miR-759, hsa-miR-766-3p, hsa-miR-769-3p, hsa-miR-7847-3p, hsa-miR-7854-3p, hsa-miR-7855-5p, hsa-miR-7977, hsa-miR-8055, hsa-miR-8057, hsa-miR-8067, hsa-miR-8068, hsa-miR-8079, hsa-miR-8081, hsa-miR-8085, hsa-miR-8485, hsa-miR-873-3p, hsa-miR-873-5p, hsa-miR-875-5p,
hsa-miR-887-5p, hsa-miR-9-5p, hsa-miR-922, hsa-miR-92a-3p, hsa-miR-92b-3p, hsa-miR-93-5p, hsa-miR-939-3p, hsa-miR-940, hsa-miR-942-3p, hsa-miR-98-5p
